Parkinson's disease 14
Rattus norvegicus, Alliance of Genome Resources disease annotations

A late-onset Parkinson disease that has material basis in homozygous mutation in the PLA2G6 gene on chromosome 22q13.

Identifier: DOID:0060900
Synonyms: autosomal recessive Parkinson's disease 14; autosomal recessive Parkinson disease 14; PARK14
Parent terms: is a autosomal recessive disease; is a late onset Parkinson's disease; is a dystonia
Evidence codes: IEA electronic annotation

Associated genes (1):
- Pla2g6 (phospholipase A2 group VI): implicated via orthology, IEA based on PLA2G6 (Hsa), Pla2g6 (Mmu), iPLA2-VIA (Dme)
